Organism: Gallus gallus
Source: Gene Ontology annotations
Aspect: molecular function
Evidence codes: IBA biological aspect of ancestor; IEA electronic annotation

Genes annotated directly (3):
- FABP4 (fatty acid binding protein 4): enables, IEA
- NPPA (natriuretic peptide A): enables, IBA
- NPPC (natriuretic peptide C): enables, IBA; IEA

Further genes annotated to more specific terms (15):
A0A8V1AI14 ADCYAP1 GH GNRH1 GPHB5 JAK1 JAK2 JAK3 LOC121110414 PSMC5 PTH PTHLH TYK2 UCN3 VIP

GO term: hormone receptor binding
Binding to a receptor for a hormone.
Identifier: GO:0051427
Parent terms: is a signaling receptor binding
Child terms with annotated genes: growth hormone receptor binding (5); peptide hormone receptor binding (10)
